Compound: PREDNICARBATE
Species: Homo sapiens
Database: DSigDB
Evidence: PubChem bioassay activity

Targets (4):
- CFTR (CF transmembrane conductance regulator)
- AR (androgen receptor): Potency 0.0507 uM; Ratio Potency (uM) 0.0909931 uM; Ratio Potency (uM) 1.88658 uM; Potency 2.0371 uM
- NFE2L2 (NFE2 like bZIP transcription factor 2): Potency 0.058 uM
- NR3C1 (nuclear receptor subfamily 3 group C member 1): Ratio Potency (uM) 0.0256454 uM; Potency 0.0288 uM
